Gene set: Class C/3 (Metabotropic glutamate/pheromone receptors)
Species: Homo sapiens
Database: Harmonizome dataset Reactome Pathways 2024
Link: https://reactome.org/PathwayBrowser/#/R-HSA-420499
Set type: pathway
Association: protein-pathway associations from curated pathways
Measurement: association by literature curation

Genes (40):
- CASR (calcium sensing receptor)
- GABBR1 (gamma-aminobutyric acid type B receptor subunit 1)
- GABBR2 (gamma-aminobutyric acid type B receptor subunit 2)
- GPRC6A (G protein-coupled receptor class C group 6 member A)
- GRM1 (glutamate metabotropic receptor 1)
- GRM2 (glutamate metabotropic receptor 2)
- GRM3 (glutamate metabotropic receptor 3)
- GRM4 (glutamate metabotropic receptor 4)
- GRM5 (glutamate metabotropic receptor 5)
- GRM6 (glutamate metabotropic receptor 6)
- GRM7 (glutamate metabotropic receptor 7)
- GRM8 (glutamate metabotropic receptor 8)
- TAS1R1 (taste 1 receptor member 1)
- TAS1R2 (taste 1 receptor member 2)
- TAS1R3 (taste 1 receptor member 3)
- TAS2R1 (taste 2 receptor member 1)
- TAS2R10 (taste 2 receptor member 10)
- TAS2R13 (taste 2 receptor member 13)
- TAS2R14 (taste 2 receptor member 14)
- TAS2R16 (taste 2 receptor member 16)
- TAS2R19 (taste 2 receptor member 19)
- TAS2R20 (taste 2 receptor member 20)
- TAS2R3 (taste 2 receptor member 3)
- TAS2R30 (taste 2 receptor member 30)
- TAS2R31 (taste 2 receptor member 31)
- TAS2R38 (taste 2 receptor member 38)
- TAS2R39 (taste 2 receptor member 39)
- TAS2R4 (taste 2 receptor member 4)
- TAS2R40 (taste 2 receptor member 40)
- TAS2R41 (taste 2 receptor member 41)
- TAS2R42 (taste 2 receptor member 42)
- TAS2R43 (taste 2 receptor member 43)
- TAS2R45 (taste 2 receptor member 45)
- TAS2R46 (taste 2 receptor member 46)
- TAS2R5 (taste 2 receptor member 5)
- TAS2R50 (taste 2 receptor member 50)
- TAS2R60 (taste 2 receptor member 60)
- TAS2R7 (taste 2 receptor member 7)
- TAS2R8 (taste 2 receptor member 8)
- TAS2R9 (taste 2 receptor member 9)
